Disease: Charcot-Marie-Tooth disease axonal type 2P
Species: Mus musculus
Database: Rat Genome Database disease ontology annotations
Description: A Charcot-Marie-Tooth disease type 2 that has material basis in homozygous or heterozygous mutation in the LRSAM1 gene on chromosome 9q33.
Identifier: DOID:0110169
Synonyms: Charcot-Marie-Tooth disease, type 2G; Charcot-Marie-Tooth disease, type 2P; Charcot-Marie-Tooth neuropathy, type 2G; Charcot-Marie-Tooth neuropathy, type 2P; CMT 2G; CMT2G
Parent terms: is a Charcot-Marie-Tooth disease type 2; is a autosomal dominant disease; is a autosomal recessive disease
Evidence codes: IAGP association of genotype and phenotype; ISO sequence orthology

Genes annotated directly (1):
- Lrsam1 (leucine rich repeat and sterile alpha motif containing 1): IAGP from MouseDO; ISO from OMIM; ISO from ClinVar PMID:16199547
